Organism: Mus musculus
Source: DIANA-TarBase v9

Targets supported by HITS-CLIP (117):
Pogz Anxa7 Grem1 Fubp1 Ippk 1110002E22Rik Tgfbr2 Abcc5 Tm9sf3 Rdx Mmp15 Kmt2b Bcl2l2 Slc35a1 Samd4 Snf8 Casp8ap2 Peg10 Mark3 Itga7 Celf1 Spcs2 Akt3 Fnip1 Slc20a1
Zbtb4 Prkar2b Nsd1 Tnrc6b Cd164 Rock2 Dennd4a Atf7ip Mtf2 Hp1bp3 Peg3 Usp33 Ctnnd1 Rassf8 Aamp Copb2 Arid2 Ahnak Bex3 Dse Tnrc6c Ablim1 Wls Dcaf8 Pmepa1
Azin1 Stbd1 Dnmt3a Ube3a Pik3r5 Afdn Ndufa12 Samd8 Flnc Col6a3 Slc6a6 Tent4b Rbm27 Ubr3 Chd4 Ctr9 Pa2g4 Pdp1 Rbm24 Wac Cct7 Eno3 Utrn Ppp3ca Bicra
Rtn2 Dync1i2 Agps Pcif1 Abca5 Lhfpl2 Ncoa1 Hspa5 Clta Tcf4 Spart Foxj3 Ap1g1 Vps54 Dcaf6 Ptprs Pdlim5 Col12a1 Ogt Baz2a Smarca2 Mfap3 Iars1 Ttn Atm
Ddr1 Cenpb Rbl1 Suco Cald1 Wasf2 Rasa1 Ube2b Itsn2 Dars1 Hoxc9 Egr1 Dync1h1 Ppm1k Zbtb20 Pcdh7 Lpp

Targets supported by qCLASH (4):
- Crebbp (CREB binding protein)
- Ctnnd2 (catenin delta 2)
- Timm17a (translocase of inner mitochondrial membrane 17a)
- Sez6l (seizure related 6 homolog like)

microRNA: mmu-miR-532-3p
